# GO0006569 tryptophan catabolic process

Organism: Homo sapiens
Source: miEAA, miRWalk GO mature

microRNAs (6):
hsa-let-7b-5p hsa-miR-103a-3p hsa-miR-124-3p hsa-miR-16-5p hsa-miR-193b-3p hsa-miR-340-5p
